Organism: Homo sapiens
Source: miEAA, miRPathDB GO Biological process mature

microRNAs (7):
hsa-miR-106b-3p hsa-miR-145-5p hsa-miR-199a-5p hsa-miR-199b-5p hsa-miR-210-3p hsa-miR-4464 hsa-miR-6815-3p

microRNA set: regulation of transcription from RNA polymerase II promoter in response to oxidative stress
